Organism: Homo sapiens
Source: Human Reference Atlas ASCT+B tables
Organ: allen brain
References: Bakken, Trygve E et al. 2021. “Comparative Cellular Analysis of Motor Cortex in Human, Marmoset and Mouse.” Nature 598 (7879): 111–19. https://doi.org/10.1038/s41586-021-03465-8.; https://doi.org/10.1038/s41586-021-03465-8

Gene markers (4):
- BTNL9 (butyrophilin like 9)
- CCBE1 (collagen and calcium binding EGF domains 1)
- LOC401134
- SLC7A11 (solute carrier family 7 member 11)

Cell type: Exc L5 THEMIS SLC22A18, allen brain
Located in: Primary motor cortex
